# alcohol catabolic process

Organism: Homo sapiens
Source: Harmonizome dataset GO Biological Process Annotations 2025
Set type: biological process
Association: gene-biological process associations from curated gene annotations
Measurement: association by literature curation

The chemical reactions and pathways resulting in the breakdown of alcohols, any of a class of compounds containing one or more hydroxyl groups attached to a saturated carbon atom. (Gene Ontology, GO_0046164)

Genes (8):
SRD5A3, SCARF1, ADH7, AKR1D1, CYP46A1, CYP7A1, SNX17, CYP27A1

Link: http://amigo.geneontology.org/amigo/term/GO:0046164
